post-mRNA release spliceosomal complex
Caenorhabditis elegans, Gene Ontology annotations

A spliceosomal complex that is formed following the release of the spliced product from the post-spliceosomal complex and contains the excised intron and three snRNPs, either U2 or U12, U5, and either U6 or U6atac.

Identifier: GO:0071014
Parent terms: is a spliceosomal complex
Child terms with annotated genes: U2-type post-mRNA release spliceosomal complex (2)
Aspect: cellular component
Evidence codes: IBA biological aspect of ancestor; IEA electronic annotation

Genes annotated directly (1):
- snrp-40.1 (U5 small nuclear ribonucleoprotein 40 kDa protein): part of, IEA

Genes annotated directly: part of, IBA (9):
ccdc-12, cwf-19L1, cwf-19L2, isy-1, sde-2, syf-1, syf-2, syf-3, ZK1307.9

Further genes annotated to more specific terms (2):
mog-7, stip-1
